Relations of Homo sapiens KDM5B in curated interaction databases, through Pathway Commons

KDM5B interacts with AR (BioGRID) [PMID 18048344]; ARID1B (BioGRID) [PMID 19336002]; AXIN2 (BioGRID) [PMID 19336002]; BMP2K (BioGRID) [PMID 19336002]; BRD4 (BioGRID) [PMID 19336002]; CACNA1A (BioGRID) [PMID 19336002]; CACNA1H (BioGRID) [PMID 19336002]; CBX4 (BioGRID) [PMID 19336002, 23970103]; CDC20 (BioGRID) [PMID 19336002]; CDX2 (BioGRID) [PMID 19336002, 23202735]; CHD3 (BioGRID) [PMID 21937684]; CHTOP (IntAct/BioGRID) [PMID 24981860]; CTCF (IntAct) [PMID 24937458]; DBNL (BioGRID) [PMID 19336002]; DGKQ (BioGRID) [PMID 19336002]; DHX37 (IntAct/BioGRID) [PMID 24981860]; DISC1 (IntAct) [PMID 31413325]; ELAVL1 (BioGRID) [PMID 19322201]; ELF4 (BioGRID) [PMID 19336002]; EZH2 (BioGRID) [PMID 27634302]; FAM90A1 (IntAct/BioGRID) [PMID 26186194, 28514442, 33961781]; FBXW11 (BioGRID) [PMID 25332235]; FOXC2 (BioGRID) [PMID 19336002]; FOXG1 (BioGRID/HPRD) [PMID 12657635, 17973255]; GRIN2B (BioGRID) [PMID 19336002].
KDM5B interacts with GTF2A1 (BioGRID) [PMID 19336002]; H2BC21 (BioGRID) [PMID 35271311]; H3C1 (IntAct/DIP) [PMID 20228790]; H3C10 (IntAct/DIP) [PMID 20228790]; H3C11 (IntAct/DIP) [PMID 20228790]; H3C12 (IntAct/DIP) [PMID 20228790]; H3C2 (IntAct/DIP) [PMID 20228790]; H3C3 (IntAct/DIP) [PMID 20228790]; H3C4 (IntAct/DIP) [PMID 20228790]; H3C6 (IntAct/DIP) [PMID 20228790]; H3C7 (IntAct/DIP) [PMID 20228790]; H3C8 (IntAct/DIP) [PMID 20228790]; HDAC1 (BioGRID) [PMID 17373667, 21502505, 21937684]; HDAC2 (BioGRID) [PMID 21937684]; HDAC4 (BioGRID) [PMID 17373667]; HDAC5 (BioGRID) [PMID 17373667]; HDAC7 (BioGRID) [PMID 17373667]; HMGN5 (BioGRID) [PMID 35271311]; HOXA1 (BioGRID) [PMID 19336002]; HTT (IntAct/BioGRID) [PMID 25959826]; KDM1A (BioGRID) [PMID 21937684]; KDM4A (IntAct/BioGRID) [PMID 24981860]; KIF14 (BioGRID) [PMID 31586073]; KLF10 (BioGRID) [PMID 20863814]; LMO2 (BioGRID) [PMID 17973255].
KDM5B interacts with MAF (BioGRID) [PMID 19336002]; MBD2 (BioGRID) [PMID 21937684]; MBD3 (BioGRID) [PMID 21937684]; MEOX2 (BioGRID) [PMID 19336002]; MTA2 (BioGRID) [PMID 21937684]; MTA3 (BioGRID) [PMID 21937684]; MYC (BioGRID) [PMID 22371483]; MYCN (BioGRID) [PMID 24481781]; NCOR1 (BioGRID) [PMID 17373667]; NR4A3 (BioGRID) [PMID 19336002]; NRIP1 (IntAct) [PMID 35914814]; NUCKS1 (BioGRID) [PMID 35271311]; ONECUT2 (BioGRID) [PMID 19336002]; PAX9 (BioGRID/HPRD) [PMID 12657635, 17373667, 17973255]; PCNX1 (BioGRID) [PMID 19336002]; PIAS4 (BioGRID) [PMID 34977006]; PLEKHA4 (BioGRID) [PMID 31091453]; PLPBP (IntAct/BioGRID) [PMID 24981860]; PPP1CA (IntAct/BioGRID) [PMID 19389623]; PRC1 (BioGRID) [PMID 31586073]; PRDM13 (BioGRID) [PMID 19336002]; PRPF4 (IntAct/BioGRID) [PMID 19615732]; RB1 (BIND/BioGRID/HPRD) [PMID 15803180, 16645588, 21980403]; RBBP4 (BioGRID) [PMID 21937684]; RBBP7 (BioGRID) [PMID 21937684].
KDM5B interacts with RBM15B (BioGRID) [PMID 19336002]; RCOR1 (BioGRID) [PMID 19242095]; RHOBTB2 (BioGRID) [PMID 19336002]; RIGI (BioGRID) [PMID 32513696]; RNF43 (BioGRID) [PMID 19336002]; SHOX2 (BioGRID) [PMID 19336002]; SKP2 (BioGRID) [PMID 35229010]; SLC39A6 (BioGRID) [PMID 19336002]; SLITRK3 (BioGRID) [PMID 19336002]; SMARCC2 (BioGRID) [PMID 19336002]; SNAPC4 (BioGRID) [PMID 33961781]; TAF2 (BioGRID) [PMID 19336002]; TFAP2C (BioGRID) [PMID 22371483]; TMEM121B (BioGRID) [PMID 19336002]; TRIM25 (BioGRID) [PMID 29117863]; TSPYL6 (IntAct/BioGRID) [PMID 28514442, 33961781]; UFL1 (BioGRID) [PMID 32807901]; USP38 (BioGRID) [PMID 33240782]; VGLL3 (BioGRID) [PMID 19336002]; VIRMA (BioGRID) [PMID 29507755]; YWHAB (IntAct/BioGRID) [PMID 36931259]; YWHAE (IntAct/BioGRID) [PMID 36931259]; YWHAG (IntAct/BioGRID) [PMID 36931259]; YWHAH (IntAct/BioGRID) [PMID 36931259]; YWHAQ (IntAct/BioGRID) [PMID 36931259].
KDM5B interacts with YWHAZ (IntAct/BioGRID) [PMID 36931259]; ZNF217 (BioGRID) [PMID 19242095].
KDM5B is in a complex with MYC (CORUM) [PMID 22371483]; TFAP2C (CORUM) [PMID 22371483].